Organism: Homo sapiens
Source: Enrichr library PFOCR Pathways 2023
Set type: genes read from a pathway figure of a published paper
Resource: https://pfocr.wikipathways.org/

Genes (10):
- AANAT (aralkylamine N-acetyltransferase)
- ACMSD (aminocarboxymuconate semialdehyde decarboxylase)
- AFMID (arylformamidase)
- ASMT (acetylserotonin O-methyltransferase)
- DDC (dopa decarboxylase)
- KYNU (kynureninase)
- MAOA (monoamine oxidase A)
- MAOB (monoamine oxidase B)
- QPRT (quinolinate phosphoribosyltransferase)
- WARS1 (tryptophanyl-tRNA synthetase 1)

Gene list: PMC3843069 F1
Study: PMC3843069
